Compound: CL-424032
Species: Homo sapiens
Database: Probes & Drugs

Targets (4):
- ALDH1A1 (aldehyde dehydrogenase 1 family member A1): biochemical pActivity 4.55
- HPGD (15-hydroxyprostaglandin dehydrogenase): biochemical pActivity 4.45
- KDM4E (lysine demethylase 4E): biochemical pActivity 4.5
- TGR: biochemical pActivity 4.25
